# Nucleotide-binding alpha-beta plait domain

Organism: Homo sapiens
Source: Harmonizome dataset InterPro Predicted Protein Domain Annotations
Set type: protein domain
Association: protein-protein domain associations by sequence similarity to domain signatures
Measurement: association by computational motif search

Genes (239):
PABPC3, RBM6, HNRNPA3, LOC101060301, RBM12B, RBM24, IGF2BP2, DAZ2, PTBP1, HNRNPC, RNPC3, CELF1, SAFB, RBM5, SNRNP35, RBMXL3, SLIRP, U2AF2, CELF2, NCBP3, RBM4, HNRNPDL, RBM3, DNAJC17, UPF3B,
LEMD3, MATR3, DAZ4, RBMY1D, R3HCC1, PABPC5, RPL23A, TNRC6A, RBM43, SRSF8, RBM45, RBM41, HNRNPF, HTATSF1, HNRNPA1L2, EIF3B, HNRNPH1, SYNCRIP, RBM26, NXF5, ENOX2, CPEB4, RBM20, IGF2BP1, RNPS1,
TDRD10, HNRNPH3, ELAVL3, NXF3, AKAP17A, SRSF3, RBM17, NCBP2, TRMT2A, RBFOX1, BOLL, RBMX, NONO, ELAVL2, RBM27, RBPMS2, HNRNPR, LARP7, RBM14-RBM4, TNRC6C, TMEM63A, SRSF7, RBM46, CELF5, RBM44,
R3HCC1L, PABPN1L, RCAN2, MRPL23, DND1, G3BP1, SRSF11, PPIL4, MYEF2, NUCLEOLIN, RBMS3, ABT1, RBM19, RBM12, SAFB2, RBM39, RBM34, RBM28, PPARGC1A, RBFOX2, SNRPA, HNRNPL, HNRNPAB, SFPQ, CPEB2,
TRA2B, RBM25, TARDBP, ZCRB1, RBM4B, SART3, SSB, RBM38, RBFOX3, ELAVL4, EIF4B, PPIE, HNRNPCL1, DAZ1, TIA1, RBMY1B, MSI1, LOC102724594, DAZ3, GRSF1, MSI2, HNRNPLL, SRSF6, CNOT4, TIAL1,
SRSF9, CSTF2T, DAZAP1, CELF4, CIRBP, RBMXL1, RBMS2, CPEB3, RBM11, RBM47, HNRNPA1, RAVER1, ENOX1, CELF6, SCAF8, RBMY1A1, PARN, RBM22, RBM7, SRSF2, G3BP2, HNRNPH2, EWSR1, RBM23, NXF1,
RBM42, BRAP, RPS24, PABPC4, IGF2BP3, NIFK, MTHFSD, PSPC1, HNRNPCL2, PTBP2, RBMX2, RBM33, RBMY1E, PTBP3, RBM8A, NOL8, RBM10, HNRNPM, RAVER2, RBM15B, CPSF6, ESRP1, SETD1B, EIF3G, SREK1,
HNRNPA0, PUF60, TNRC6B, NELFE, SPEN, SF3B6, CELF3, SNRNP70, TMEM63B, SRSF10, UHMK1, CSTF2, SYNJ2, ZNF638, FUS, CPEB1, HNRNPD, PABPC1, A1CF, RBMXL2, SCAF4, TAF15, POLDIP3, UPF3A, HNRNPA2B1,
PABPN1, TUT1, RBMS1, ACIN1, SETD1A, TRA2A, RRP7A, U2AF1L4, RDM1, LARP6, SLTM, RBMY1F, ZRSR2, SRSF1, PABPC1L2A, RBM15, RBM18, SNRPB2, SRSF12, SRSF5, ALYREF, SRSF4, SF3B4, DAZL, MARF1,
TRNAU1AP, NXF2, ELAVL1, PPARGC1B, CPSF7, U2SURP, ESRP2, SYNJ1, RALYL, EIF4H, PPRC1, RBPMS, RALY, PABPC1L

Link: https://www.ebi.ac.uk/interpro/entry/IPR012677
